Organism: Homo sapiens
Source: ChEA3, GTEx co-expression library
Content: the 300 genes whose expression follows the factor's most closely across GTEx samples

Co-expressed genes (300):
IGFL2, TFAP2A, KRT14, IRX2, TFAP2C, KRT17, HR, SDR42E1, TMEM45A, LGALS7, POU2F3, KRT10, EFNA3, C1QTNF12, HOXC13-AS, KLC3, CARD18, GATA3, EFNA4, TNN, WNT3, KRT77, KRT80, DMKN, CST6,
KRT75, TINCR, DLX3, VDR, TP63, KCNK7, KRT1, RCC2, KLK7, PERP, CXADR, TUFT1, IRF6, COL17A1, SOSTDC1, DSC3, DEGS1, PGAP2, FOXN1, ACVR1B, DSP, LINC00640, EPHB3, SPPL3, TET3,
GJB4, GJB3, LYPD6B, RDH12, RASSF10, EFNA5, HS3ST6, PKP1, BPIFC, KLK5, ARHGEF19, IGFL3, SACK1B, LINC00511, TLCD3A, CAPNS2, VANGL2, FAM110A, CA6, DSG1, MMS19, PLA2G4E, CDC42BPG, PNLIPRP3, JUP,
GATAD2A, ABCA12, MLANA, ATP6V1C2, NIPAL4, CD207, CXCL14, TOP6BL, KRTDAP, CARD14, TMEM254, KRT42P, TNFRSF19, SBSN, KRT23, SPTSSB, DLX4, ZNF750, CAMSAP3, THEM5, NKPD1, EDDM13, DCD, ELL3, PLA2G4F,
CTSV, PNPLA1, KREMEN2, IRX4, SERPINA9, ASCL4, CD1A, ANKK1, DSC1, RPLP1, RNF39, SLC39A2, ACAD9, UGT3A2, ATP13A5, SDR9C7, PSAPL1, CTNNBIP1, LINC02570, RTCB, ETV3, TRIM29, LY6G6C, MGME1, CASP14,
NECTIN4, IFFO2, SERPINA12, TYR, NXPH4, CASZ1, CENPP, AATBC, SERPINB7, POF1B, LIPM, BCL11B, RNF227, REEP4, DCT, SACK1C, LINC02247, WNT16, TNFRSF18, CDCA4, VAV3, RDH13, CDHR1, ANKRD35, SERPINB5,
GGT6, WFDC5, ADGRF2P, SDC1, ACER1, MAP3K1, PPP1R13L, HLA-DQB2, CALML5, ALDH3B2, RPS6KB2, BICD2, CWH43, ANO9, TMPRSS13, PARD6G, RAB38, SP6, LINC01805, AADACL2, SACK1G, PLA2G2F, LINC01254, CYP4F22, MAPK13,
EXPH5, LYPD5, CLDN1, CBLC, INAVA, OBP2A, TGM5, LARGE2, KLF4, F2RL1, ALOX12B, OTX1, SLC35F2, GRHL2, IRX5, WNT4, BLMH, EEF1G, ESRP1, RAPGEFL1, CLEC2A, PGLYRP4, RAB40C, RNF43, PKP3,
SGPL1, LIPK, GAL3ST4, ADGRF4, IL20RA, DEGS2, DNASE1L2, MAGI2-AS3, GPR87, KDF1, TP53, STARD5, LINC00885, CSNK2B, KLF5, IRX3, ALOXE3, LORICRIN, BNIPL, GSTO2, JAG2, MARK2, ALX4, LGALSL, ZBTB7B,
UNC93A, ARHGEF5, KDM2B, IL20RB, CERS3, TRPM1, KRT79, GJB5, SAPCD1, CDSN, ELMO3, KRT2, IGSF9, CCL27, COL7A1, EPHX3, GSDMA, POU3F1, SPINT1, STK24, CPA4, ZNF57, PLA2G4E-AS1, IL17RE, OBP2B,
ELOVL4, RPS18, TNS4, IGSF3, LINC01229, ASPRV1, LINC01550, BCL11A, CDX4, DLX5, LINC00592, PGLYRP3, XCR1, KRT73, PHLDB3, HOXC13, STAP2, KPLCE, GAN, RTL10, APH1A, TMEM134, MPDZ, DAPL1, RPS15,
TP73, TRPV3, FBL, SPINT2, ZNF598, TBC1D10A, SACK1F, PLA2G3, ITPRID1, AACS, ACVR2A, EZH2, MC5R, PPFIBP2, FLG, PPP1R14C, SH3BP2, ASCL2, SH2D3A, UTP18, IL38, IL36RN, SLC28A3, CCDC137, LAMTOR4

Transcription factor: FOXI3 (forkhead box I3)
